# BMPR1A (bone morphogenetic protein receptor type 1A)

Organism: Homo sapiens
Source: KEA3, STRING.bind library
Content: physical partners from STRING

Interacting proteins (80):
WWP1 SGK3 TAB1 B2M KIAA1614 ITCH SMURF2 NOG MAGI3 WWP2 GDF5 PPP1CA SMAD3 FKBP1A BMP6 SMAD4 SOSTDC1 BMPR1B TFR2 A1BG-AS1 ACVR2A RHOC BMPR2 BIRC6 PARD3
TF CER1 SMAD2 PARD3B SMURF1 AMHR2 LNX1 MUSK BAMBI INHBB BMP2 BMP10 RGMA IGDCC3 RGMB ACVR1 GREM1 INHBA PATJ DLG5 CHRD FST SMAD7 SMAD1 RHOA
BMP5 BMP7 PPP1R15A NEDD4L PARD6B AHSG NEO1 XIAP SMAD5 SMAD9 RHOB PARD6G CASK CHRDL1 GRID2IP ACVRL1 PDZD2 NEDD4 BMP4 TGFBR2 ZFYVE16 TGFB1 HJV FKBP1B TFRC
ACVR2B PARD6A FKBP1C HFE SMAD6
